# Macrophage, Alveolus

Organism: Mus musculus
Source: CellMarker 2.0
Tissue: Alveolus
Condition: normal

Marker genes (11):
- Ca4 (carbonic anhydrase 4): review (PMID 31601718)
- Cd68 (CD68 antigen): review (PMID 31601718)
- Cx3cr1 (C-X3-C motif chemokine receptor 1): review (PMID 31601718)
- Fcgr1 (Fc receptor, IgG, high affinity I): reported as CD64; experiment (PMID 34314387)
- Hmox1 (heme oxygenase 1): experiment (PMID 34314387)
- Itgam (integrin alpha M): experiment (PMID 34314387)
- Itgax (integrin alpha X): experiment (PMID 31414712, 34314387)
- Mmp12 (matrix metallopeptidase 12): review (PMID 31601718)
- Mrc1 (mannose receptor, C type 1): review (PMID 31601718)
- Siglecf (sialic acid binding Ig-like lectin F): experiment (PMID 31414712)
- TGFB: experiment (PMID 34314387)

Cell Ontology: CL:0000235
Papers: Bhlhe40 and Bhlhe41 transcription factors regulate alveolar macrophage self-renewal and identity. The EMBO journal 2019 (PMID 31414712) | A spatially restricted fibrotic niche in pulmonary fibrosis is sustained by M-CSF/M-CSFR signalling in monocyte-derived alveolar macrophages. The European respiratory journal 2019 (PMID 31601718) | IFN-γ is essential for alveolar macrophage-driven pulmonary inflammation in macrophage activation syndrome. JCI insight 2021 (PMID 34314387)
